# PMC2642659__F2

Organism: Homo sapiens
Source: Harmonizome dataset PFOCR Pathway Figure Associations 2024
Set type: pathway
Association: protein-pathway associations extracted from figures in published literature
Measurement: association by literature curation

Visualization of molecular interaction and reaction networks in the KEGG database (Pathway Figure Optical Character Recognition, )

Genes (26):
- CTNNB1 (catenin beta 1)
- LRP5 (LDL receptor related protein 5)
- LMO7 (LIM domain 7)
- IQGAP1 (IQ motif containing GTPase activating protein 1)
- PROC (protein C, inactivator of coagulation factors Va and VIIIa)
- CER1 (cerberus 1, DAN family BMP antagonist)
- IGF1R (insulin like growth factor 1 receptor)
- SIAH1 (siah E3 ubiquitin protein ligase 1)
- GIP (gastric inhibitory polypeptide)
- LRP6 (LDL receptor related protein 6)
- RHOA (ras homolog family member A)
- DAAM1 (dishevelled associated activator of morphogenesis 1)
- FGFR1 (fibroblast growth factor receptor 1)
- APC (APC regulator of Wnt signaling pathway)
- ERBB2 (erb-b2 receptor tyrosine kinase 2)
- SMAD3 (SMAD family member 3)
- FER (FER tyrosine kinase)
- CDC42 (cell division cycle 42)
- SKP1 (S-phase kinase associated protein 1)
- INSR (insulin receptor)
- ROCK2 (Rho associated coiled-coil containing protein kinase 2)
- NLK (nemo like kinase)
- RBX1 (ring-box 1)
- CUL1 (cullin 1)
- SMAD4 (SMAD family member 4)
- SRC (SRC proto-oncogene, non-receptor tyrosine kinase)

Study: PMC2642659
Link: https://pfocr.wikipathways.org/figures/PMC2642659__F2.html
